# orofacial cleft

Organism: Mus musculus
Source: Rat Genome Database disease ontology annotations
Evidence codes: IAGP association of genotype and phenotype; ISO sequence orthology

A physical disorder that is characterized by cleft lip and/or cleft palate that result in feeding, speech and hearing problems caused by failures during development.

Genes annotated directly (42):
- Fras1 (Fraser extracellular matrix complex subunit 1): ISO from ClinVar PMID:25741868
- Kat6a (K(lysine) acetyltransferase 6A): ISO from ClinVar PMID:25741868
- Acss2 (acyl-CoA synthetase short-chain family member 2): ISO from ClinVar PMID:25741868; ISO PMID:27229527; ISO PMID:28543373
- Mitf (melanogenesis associated transcription factor): ISO from ClinVar PMID:10578055
- Map2k2 (mitogen-activated protein kinase kinase 2): ISO from ClinVar PMID:16439621
- Myh9 (myosin, heavy polypeptide 9, non-muscle): ISO PMID:17337617; ISO PMID:18716610; ISO PMID:19320731; 1 more
- mt-Atp6 (ATP synthase 6, mitochondrial): ISO from ClinVar PMID:27450679
- Setd5 (SET domain containing 5): ISO from ClinVar PMID:28492532
- P3h1 (prolyl 3-hydroxylase 1): ISO from ClinVar PMID:25741868
- Gstt1 (glutathione S-transferase, theta 1): susceptibility, ISO PMID:11505167
- Ryr1 (ryanodine receptor 1, skeletal muscle): ISO from ClinVar PMID:22473935
- Map2k1 (mitogen-activated protein kinase kinase 1): ISO from ClinVar PMID:25741868
- Lrp6 (low density lipoprotein receptor-related protein 6): ISO from ClinVar PMID:22813217
- Loxhd1 (lipoxygenase homology domains 1): susceptibility, ISO PMID:27242896
- Scn4a (sodium channel, voltage-gated, type IV, alpha): ISO from ClinVar PMID:1310898
- Hkdc1 (hexokinase domain containing 1): ISO from ClinVar PMID:25741868
- Meis2 (Meis homeobox 2): ISO from ClinVar; ISO PMID:24678003
- Kcnj2 (potassium inwardly-rectifying channel, subfamily J, member 2): ISO from ClinVar PMID:11371347
- Klhl15 (kelch-like 15): ISO from ClinVar PMID:25741868
- Naa15 (N(alpha)-acetyltransferase 15, NatA auxiliary subunit): ISO from ClinVar PMID:25741868
- Ndst1 (N-deacetylase/N-sulfotransferase (heparan glucosaminyl) 1): ISO from ClinVar PMID:25741868
- Ttn (titin): ISO from ClinVar PMID:18414213
- Gja1 (gap junction protein, alpha 1): ISO from ClinVar PMID:28492532
- Col11a2 (collagen, type XI, alpha 2): ISO from ClinVar PMID:25741868
- Msx1 (msh homeobox 1): IAGP from MouseDO
- Col9a1 (collagen, type IX, alpha 1): ISO from ClinVar PMID:25741868
- Chd7 (chromodomain helicase DNA binding protein 7): ISO from ClinVar PMID:16155193
- Cep70 (centrosomal protein 70): ISO from ClinVar PMID:19254375
- Mks1 (MKS transition zone complex subunit 1): ISO from ClinVar PMID:16415886
- Cdh1 (cadherin 1): ISO from ClinVar PMID:25741868
- Tcof1 (treacle ribosome biogenesis factor 1): ISO from ClinVar PMID:28492532
- Vwa8 (von Willebrand factor A domain containing 8): ISO from ClinVar PMID:25741868
- Rbm15 (RNA binding motif protein 15): ISO from ClinVar PMID:25741868
- Fam20c (FAM20C, golgi associated secretory pathway kinase): ISO from ClinVar PMID:25741868
- Slc39a13 (solute carrier family 39 (metal ion transporter), member 13): ISO from ClinVar PMID:28492532
- Med12 (mediator complex subunit 12): ISO from ClinVar PMID:25741868
- Phyh (phytanoyl-CoA hydroxylase): ISO PMID:27229527
- Amer1 (APC membrane recruitment 1): ISO from ClinVar PMID:25741868
- Notch2 (notch 2): ISO from ClinVar PMID:19445024
- Axin2 (axin 2): ISO PMID:19119171
- Tfap2a (transcription factor AP-2, alpha): IAGP from MouseDO
- Pigo (phosphatidylinositol glycan anchor biosynthesis, class O): ISO from ClinVar PMID:25741868

Genes annotated directly: ISO from ClinVar (15):
Ash1l Chd2 Eftud2 Fst Gdf11 Grin2d Hnrnpk Hnrnpu Macf1 mt-Cytb Myh3 Ogt Ryk Scn8a Srcap

Shown not to apply (1):
- Gstm1 (glutathione S-transferase, mu 1): no association, ISO PMID:11471167

Further genes annotated to more specific terms (226):
Shank1, Col2a1, Grhl3, Gata6, Nek9, Rab3gap2, Recql4, Tnxb, Flnb, Mmp25, Rarg, Kmt2c, Pax9, Phf6, Ski, Kif1a, Satb2, Nup188, Ctnnd1, Tgds, Sumo1, Lrrc32, Nog, Dync2h1, Kmt2d,
Kcnk9, Tnfrsf13b, Camk2a, Tcn2, Idh2, Cdc42, Lrrc8a, Sf3b4, Plod2, Cdh11, Fgfr3, Pkhd1, Med25, Fryl, Dlx4, Ppp3ca, Neb, Tbx1, Ube2i, Kdm5b, Hyal2, Grin2b, Cacna1c, Cacna1e, Cecr2,
Pomt1, Pgap3, Mthfr, Sox11, Dnah11, Adamts20, Ctcf, Gbe1, Pdgfra, Fgfr1, Pibf1, Mag, Nectin2, Smc1a, Bmp4, Rab3gap1, Pgm1, Tbx2, Kif7, Fgf3, Ntn1, Zbtb10, Sdc2, Piezo2, Asxl3,
Mid1, Myh6, Pigl, Egf, Nedd4l, Golgb1, Tgfbr2, Myc, Tyms, Ep300, Cbfb, Six2, Mnt, Stag2, Plekha5, Fgf9, Inpp1, Meg3, Mau2, Stac3, Tox3, Myo7a, Smarca2, Gzf1, Mapre2,
Nipbl, Foxe1, Crebbp, C2cd3, Vhl, Plekha7, Fgf10, Ndc1, Prmt1, Smarca4, Actb, Mthfd1, Fgf7, Braf, Ripk4, Tlk2, Zfp532, Slc2a1, Pvr, Klhl7, Tenm4, Fgf2, Tgfb1, Gdf6, Foxg1,
Jag2, Smchd1, Ankrd11, Chst3, Tcf12, Arhgap29, Arid1a, Ofd1, Mn1, Chuk, Ptch1, Huwe1, Aff3, Abca4, Runx2, Inpp5e, Hoxc13, Tgfb3, Sim2, Kcnt1, Mmp3, Sin3a, Hbb-b1, Fgf1, Rere,
Ror2, Esrp2, B3glct, Ctc1, Pax6, Kat6b, Pkd1l1, Rac1, Hcfc1, Zfhx4, Cask, Gli3, Aff2, Zc4h2, Abl1, Mtfmt, Sox9, Specc1l, Pitx2, Shh, Loxl3, Arid1b, Fat4, Tmco1, Ddx3x,
Col11a1, Sptan1, Ap2m1, Alx1, Fgfr2, Nos3, Bnc2, Tubb5, Bicd2, Cc2d2a, Slc19a1, Kdm1a, Zeb1, Gnb1, Tgfb2, Bche, Syncrip, Klhl40, Amotl1, Frmpd4, Taf1, Cep120, Mafb, Tbx22, Yap1,
Fgf8, Gdi1, Hoxa2, Dlg1, Taf1b, Trp63, Tbx10, Fzd4, Adamtsl1, Cfap57, Chd4, Ric1, Mthfs, Pacs2, Irf6, Spry2, Bhmt2, Irak1, Shox2, Tapt1, Nectin1, Flna, Csnk2b, Apc2, Mtr,
Srd5a2

Identifier: DOID:0050567
Synonyms: CLEFT LIP/PALATE; cleft lip or cleft palate; nonsyndromic cleft lip/palate; nonsyndromic orofacial cleft; OFC; orofacial clefting
Parent terms: is a physical disorder; is a syndrome; is a Jaw Abnormalities; is a Mouth Abnormalities; is a lip disease
Child terms with annotated genes: craniofaciocardiohepatic syndrome (1); orofacial cleft 1 (16); orofacial cleft 5 (1); orofacial cleft 7 (1); orofacial cleft 8 (1); orofacial cleft 10 (2); orofacial cleft 11 (1); orofacial cleft 15 (1); orofacial cleft 6 (1); oblique facial clefting 1 (1); cleft palate (212); CATIFA Syndrome (1); CLEFT LIP AND PALATE-CRANIOFACIAL DYSMORPHISM-CONGENITAL HEART DEFECT-HEARING LOSS SYNDROME (1); cleft lip (83)
